Gene list: GOBP_IMMUNE_RESPONSE_REGULATING_SIGNALING_PATHWAY
Species: Homo sapiens
Database: MSigDB 2026.2.Hs, GO biological process
Description: immune response-regulating signaling pathway
Exact source: GO:0002764

Members (612):
AARS2, ABHD17A, ABHD8, ABL1, ACOD1, ADCY7, AIM2, AKT1, ALPK1, ANKRD17, AP3B1, APP, APPL1, APPL2, ARRB2, AURKB, BAG6, BANF1, BANK1, BAX, BCAR1, BCL10, BCL2, BECN1, BIRC2,
BIRC3, BLK, BLNK, BMX, BPIFB1, BRCC3, BTK, BTLA, BTN1A1, BTN2A1, BTN2A2, BTN2A3P, BTN3A1, BTN3A2, BTN3A3, BTNL10P, BTNL2, BTNL3, BTNL8, BTNL9, BTRC, C1QBP, C3, C3AR1, C5AR1,
C5AR2, CACTIN, CARD11, CARD8, CASP1, CASR, CBL, CBLB, CCDC134, CCDC92, CCR7, CD14, CD160, CD19, CD200R1, CD22, CD226, CD24, CD247, CD274, CD276, CD28, CD300A, CD300LB, CD300LD,
CD300LF, CD33, CD36, CD38, CD3D, CD3E, CD3G, CD4, CD40, CD47, CD5, CD72, CD79A, CD79B, CD80, CD81, CD86, CD8A, CD8B, CEACAM1, CGAS, CHUK, CLEC12B, CLEC2A, CLEC2B,
CLEC2D, CLEC4E, CLEC6A, CLEC7A, CLPB, CMKLR1, COLEC10, COLEC11, CPTP, CR1, CR2, CREBBP, CSK, CSNK1A1, CTLA4, CTSH, CTSS, CYBA, CYLD, DAB2IP, DDX3X, DDX41, DDX60, DENND1B, DGKZ,
DHX33, DHX35, DHX58, DUSP22, DUSP3, ECSIT, EGFR, EIF2AK2, EIF2B1, EIF2B2, EIF2B3, EIF2B4, EIF2B5, ENPP3, EP300, EPG5, ERBIN, ERMAP, EZR, F2RL1, FAM120A, FBXL2, FCAR, FCER1A, FCER1G,
FCER2, FCGR1A, FCGR1BP, FCGR2A, FCGR2B, FCGR2C, FCGR3A, FCGR3B, FCHO1, FCMR, FCN1, FCN2, FCN3, FCRL3, FER, FFAR2, FGL1, FGR, FOXP1, FPR1, FPR2, FPR3, FYB1, FYB2, FYN,
GATA3, GBP1, GBP2, GBP5, GCSAM, GCSAML, GDI1, GFI1, GNAS, GP6, GPATCH3, GPLD1, GPR108, GPR32, GPR32P1, GPR33, GPS2, GRAMD4, GRB2, HAVCR2, HCK, HDAC6, HERC5, HERC6, HHLA2,
HLA-A, HLA-DPB1, HLA-DQB1, HLA-DRB1, HLA-DRB3, HLA-G, HMGB1, HSP90B1, HSPA1A, HSPA1B, HSPA8, HSPD1, ICOSLG, IFI16, IFI35, IFIH1, IFNG, IGHA1, IGHA2, IGHD, IGHE, IGHG1, IGHG2, IGHG3, IGHG4,
IGHM, IGKC, IGLC1, IGLC3, IGLC6, IGLC7, IKBKB, IKBKG, INAVA, INPP5D, IPO5, IRAK1, IRAK2, IRAK3, IRAK4, IRF1, IRF2, IRF3, IRF5, IRF7, IRGM, ITCH, ITGAM, ITK, ITPRIPL1,
KAT2A, KCNK13, KCNK6, KCNN4, KHDRBS1, KIR2DL1, KIR2DL2, KIR2DL3, KIR2DL4, KIR2DL5A, KIR2DL5B, KIR2DS1, KIR2DS2, KIR2DS3, KIR2DS4, KIR2DS5, KIR3DL1, KIR3DL2, KIR3DL3, KIR3DS1, KIR3DX1, KIT, KLHL6, KLRC1, KLRC2,
KLRC3, KLRC4, KLRD1, LACC1, LAG3, LAIR1, LAIR2, LAMP2, LAPTM5, LAT, LAT2, LATS1, LATS2, LAX1, LBP, LCK, LCP2, LGALS3, LGR4, LILRA1, LILRA2, LILRA3, LILRA4, LILRA5, LILRA6,
LILRB1, LILRB2, LILRB3, LILRB4, LILRB5, LIME1, LIMK1, LPXN, LRCH4, LRRC14, LRRC19, LTF, LY96, LYN, LYPLAL1, MALT1, MAP2K4, MAP2K6, MAP2K7, MAP3K1, MAP3K7, MAPK10, MAPK8, MAPK9, MAPKAPK2,
MAPKAPK3, MARCHF5, MARK4, MASP1, MASP2, MAVS, MBL2, MEF2C, MEFV, MFHAS1, MICB, MIR140, MIR146A, MIR149, MIR17, MIR18A, MIR19A, MIR200B, MIR200C, MIR20A, MIR210, MIR34A, MIR4691, MIR708, MNDA,
MOG, MS4A1, MSR1, MUL1, MYD88, MYO1F, MYO1G, NAGK, NAIP, NCK1, NCKAP1L, NCR1, NCR3, NECTIN2, NEK7, NFAM1, NFATC2, NFKB1, NFKBIA, NFKBID, NFKBIL1, NFKBIZ, NINJ1, NLRC3, NLRC4,
NLRP1, NLRP2B, NLRP3, NLRP6, NLRX1, NMI, NOD1, NOD2, NOP53, NOS2, NPLOC4, NR1D1, NR1H3, NR1H4, NR4A3, OAS1, OAS3, OASL, OGT, OR6A2, OTUD4, OTULIN, P2RX7, PAK1, PAK2,
PAK3, PARP1, PCBP2, PDCD1, PDCD1LG2, PDE4B, PDE4D, PDPK1, PELI2, PHB1, PHB2, PHPT1, PIGR, PIK3AP1, PIK3CA, PIK3CD, PIK3R1, PIKFYVE, PJA2, PLA2G6, PLCG1, PLCG2, PLD2, PLD3, PLEKHA1,
PLPP4, PLSCR1, PPP2CA, PPP6C, PPT1, PRAM1, PRKCB, PRKCD, PRKCE, PRKCH, PRKCQ, PRKD1, PRKD2, PRKDC, PRMT5, PRNP, PSG9, PTK2, PTPN11, PTPN2, PTPN22, PTPN6, PTPRC, PTPRJ, PTPRS,
PUM1, PUM2, PVRIG, PYCARD, PYDC2, PYDC5, RAB11FIP2, RAB29, RAB7B, RAP1A, RBCK1, RC3H1, RC3H2, REG3G, RELA, RFTN1, RGCC, RIGI, RIOK3, RIPK2, RNF115, RNF125, RNF135, RNF144A, RNF170,
RNF31, RNF34, RNF39, RPS6KA3, RSAD2, RTN4, S100A14, S100A8, S100A9, SARM1, SCIMP, SEC14L1, SH2B2, SH2D1A, SIRAL1, SIVA1, SKAP1, SLA2, SLC15A2, SLC15A3, SLC15A4, SLC19A1, SLC39A6, SLC46A2, SMAD6,
SMPDL3A, SMPDL3B, SMURF1, SMURF2, SOS1, SPG21, SPPL3, SPSB3, SQSTM1, SRC, STAP1, STING1, STMP1, STOML2, SYK, TAB1, TAOK3, TARBP2, TASL, TAX1BP1, TBK1, TEC, TESPA1, TGFB1, THEMIS,
THEMIS2, THY1, TICAM1, TICAM2, TIFA, TIFAB, TIRAP, TKFC, TLR1, TLR10, TLR2, TLR3, TLR4, TLR5, TLR6, TLR7, TLR8, TLR9, TMIGD3, TNF, TNFAIP3, TNFRSF14, TNFRSF21, TNIP1, TNIP2,
TNIP3, TRAC, TRAF2, TRAF3, TRAF3IP3, TRAF6, TRAT1, TRBC1, TRBC2, TRDC, TREM2, TREML4, TREX1, TRGC1, TRGC2, TRIL, TRIM10, TRIM11, TRIM15, TRIM25, TRIM3, TRIM31, TRIM32, TRIM65, TRIM69,
TSPAN6, TXK, TYRO3, TYROBP, UBASH3A, UBE2N, UBQLN1, UBR2, UFD1, UNC93B1, USP15, USP17L2, USP18, USP50, VAV1, VAV2, VAV3, VTCN1, WDFY1, WNK1, XIAP, YES1, YWHAE, ZAP70, ZC3H12A,
ZC3HAV1, ZCCHC3, ZDHHC1, ZDHHC12, ZDHHC18, ZDHHC3, ZDHHC5, ZDHHC9, ZNF683, ZNFX1, ZNRF1, ZNRF4
